# DNMT3A (DNA methyltransferase 3 alpha)

Organism: Homo sapiens
Source: LncTarD

Negatively regulated targets (1):
- CDKN2B-AS1 (CDKN2B and CDKN2A antisense cis and trans regulatory RNA 1): Liver fibrosis, AMPK signaling pathway(-);cancer progression(-); PMID 31961061
